Syndactyly type 3
Homo sapiens, Enrichr library Rare Diseases AutoRIF Gene Lists

Set type: genes associated with a disease
Resource: https://amp.pharm.mssm.edu/geneshot/

Genes (125):
- ANXA3 (annexin A3)
- FGF1 (fibroblast growth factor 1)
- EGFR (epidermal growth factor receptor)
- WNT5A (Wnt family member 5A)
- POSTN (periostin)
- RBP4 (retinol binding protein 4)
- KRT74 (keratin 74)
- MAPK1 (mitogen-activated protein kinase 1)
- SPRY4 (sprouty RTK signaling antagonist 4)
- PALM (paralemmin)
- HOXD10 (homeobox D10)
- FGFR3 (fibroblast growth factor receptor 3)
- LOX (lysyl oxidase)
- RIPK4 (receptor interacting serine/threonine kinase 4)
- WIF1 (Wnt inhibitory factor 1)
- ROR2 (ROR family WNT receptor 2)
- FGF10 (fibroblast growth factor 10)
- EPHA7 (EPH receptor A7)
- PIK3CA (phosphatidylinositol-4,5-bisphosphate 3-kinase catalytic subunit alpha)
- IKBKB (inhibitor of nuclear factor kappa B kinase subunit beta)
- KY (kyphoscoliosis peptidase)
- CA2 (carbonic anhydrase 2)
- DLX1 (distal-less homeobox 1)
- CREBBP (CREB binding lysine acetyltransferase)
- PTPN11 (protein tyrosine phosphatase non-receptor type 11)
- ACD (ACD shelterin complex subunit and telomerase recruitment factor)
- STS (steroid sulfatase)
- SPP1 (secreted phosphoprotein 1)
- CPLANE1 (ciliogenesis and planar polarity effector complex subunit 1)
- MAP3K1 (mitogen-activated protein kinase kinase kinase 1)
- TCF12 (transcription factor 12)
- HOXD12 (homeobox D12)
- FH (fumarate hydratase)
- LMBR1 (limb development membrane protein 1)
- COIL (coilin)
- CASP8 (caspase 8)
- PRKCA (protein kinase C alpha)
- BMP2 (bone morphogenetic protein 2)
- CYFIP2 (cytoplasmic FMR1 interacting protein 2)
- RUNX2 (RUNX family transcription factor 2)
- HOXD1 (homeobox D1)
- CASP9 (caspase 9)
- BHLHA9 (basic helix-loop-helix family member a9)
- CHIA (chitinase acidic)
- TRPM2 (transient receptor potential cation channel subfamily M member 2)
- TWIST1 (twist family bHLH transcription factor 1)
- RET (ret proto-oncogene)
- WNT3A (Wnt family member 3A)
- ALX4 (ALX homeobox 4)
- AKTIP (AKT interacting protein)
- SMAD1 (SMAD family member 1)
- HOXD8 (homeobox D8)
- FGF23 (fibroblast growth factor 23)
- KIT (KIT proto-oncogene, receptor tyrosine kinase)
- BAX (BCL2 associated X, apoptosis regulator)
- FOS (Fos proto-oncogene, AP-1 transcription factor subunit)
- SP7 (Sp7 transcription factor)
- FAS (Fas cell surface death receptor)
- FGFR2 (fibroblast growth factor receptor 2)
- CASP3 (caspase 3)
- SOST (sclerostin)
- CBL (Cbl proto-oncogene)
- HOXD13 (homeobox D13)
- AKAP5 (A-kinase anchoring protein 5)
- ANG (angiogenin)
- CACNA1C (calcium voltage-gated channel subunit alpha1 C)
- EP300 (EP300 lysine acetyltransferase)
- IHH (Indian hedgehog signaling molecule)
- HOXC13 (homeobox C13)
- GJA1 (gap junction protein alpha 1)
- PKP2 (plakophilin 2)
- FGFR4 (fibroblast growth factor receptor 4)
- IL11RA (interleukin 11 receptor subunit alpha)
- COL7A1 (collagen type VII alpha 1 chain)
- EFNB1 (ephrin B1)
- GLI3 (GLI family zinc finger 3)
- DLX5 (distal-less homeobox 5)
- CHUK (component of inhibitor of nuclear factor kappa B kinase complex)
- FBXW4 (F-box and WD repeat domain containing 4)
- OLAH (oleoyl-ACP hydrolase)
- AKT3 (AKT serine/threonine kinase 3)
- PTN (pleiotrophin)
- RBL2 (RB transcriptional corepressor like 2)
- KRT85 (keratin 85)
- EVX2 (even-skipped homeobox 2)
- FGFR1 (fibroblast growth factor receptor 1)
- PDE3A (phosphodiesterase 3A)
- ANKH (ANKH inorganic pyrophosphate transport regulator)
- LSS (lanosterol synthase)
- IRF6 (interferon regulatory factor 6)
- ABR (ABR activator of RhoGEF and GTPase)
- POLE (DNA polymerase epsilon, catalytic subunit)
- BRCA1 (BRCA1 DNA repair associated)
- DKK1 (dickkopf Wnt signaling pathway inhibitor 1)
- BTRC (beta-transducin repeat containing E3 ubiquitin protein ligase)
- WLS (Wnt ligand secretion mediator)
- IDS (iduronate 2-sulfatase)
- REN (renin)
- OFD1 (OFD1 centriole and centriolar satellite protein)
- CTNNA3 (catenin alpha 3)
- TG (thyroglobulin)
- STAR (steroidogenic acute regulatory protein)
- CAV1 (caveolin 1)
- EGF (epidermal growth factor)
- PLCG1 (phospholipase C gamma 1)
- TRIO (trio Rho guanine nucleotide exchange factor)
- GPC3 (glypican 3)
- TP63 (tumor protein p63)
- IKZF1 (IKAROS family zinc finger 1)
- IFT38 (intraflagellar transport 38)
- RHOA (ras homolog family member A)
- SHH (sonic hedgehog signaling molecule)
- PIK3R2 (phosphoinositide-3-kinase regulatory subunit 2)
- FGF2 (fibroblast growth factor 2)
- FBLN1 (fibulin 1)
- C1QTNF3 (C1q and TNF related 3)
- MSX2 (msh homeobox 2)
- DLX2 (distal-less homeobox 2)
- MAGEA4 (MAGE family member A4)
- BRCA2 (BRCA2 DNA repair associated)
- PTER (phosphotriesterase related)
- CBS (cystathionine beta-synthase)
- ALPL (alkaline phosphatase, biomineralization associated)
- COL3A1 (collagen type III alpha 1 chain)
- COL2A1 (collagen type II alpha 1 chain)
